A-443654
Homo sapiens, DSigDB

Evidence: kinase inhibitor profiling, MRC panel

Targets (11):
- AKT1 (AKT serine/threonine kinase 1): 5.0% of control activity at 0.01uM; 3.0% of control activity at 0.10uM
- AKT2 (AKT serine/threonine kinase 2): 2.0% of control activity at 0.10uM
- DYRK1A (dual specificity tyrosine phosphorylation regulated kinase 1A): 10.0% of control activity at 0.01uM; 7.0% of control activity at 0.10uM
- DYRK3 (dual specificity tyrosine phosphorylation regulated kinase 3): 8.0% of control activity at 0.10uM
- PIM1 (Pim-1 proto-oncogene, serine/threonine kinase): 15.0% of control activity at 0.10uM
- PIM2 (Pim-2 proto-oncogene, serine/threonine kinase): 15.0% of control activity at 0.10uM
- PIM3 (Pim-3 proto-oncogene, serine/threonine kinase): 13.0% of control activity at 0.10uM
- PKN2 (protein kinase N2): 2.0% of control activity at 0.10uM
- PRKACA (protein kinase cAMP-activated catalytic subunit alpha): 3.0% of control activity at 0.10uM
- ROCK2 (Rho associated coiled-coil containing protein kinase 2): 8.0% of control activity at 0.10uM
- RPS6KA5 (ribosomal protein S6 kinase A5): 9.0% of control activity at 0.10uM
